aspirin intolerance
Homo sapiens, Enrichr library DisGeNET

Set type: genes associated with a disease
Resource: https://www.disgenet.org

Genes (12):
ACE, CCL24, CEP68, CYSLTR2, IL4, KIF3A, LTC4S, RAB1A, RAN, RGS7BP, SLC22A2, TBXAS1
